Organism: Saccharomyces cerevisiae S288C
Source: Gene Ontology annotations
Aspect: biological process
Evidence codes: IBA biological aspect of ancestor; IMP mutant phenotype

Genes annotated directly (3):
- ATG4 (cysteine protease ATG4): involved in, IBA
- ATG5 (Atg5p): involved in, IBA
- SNF2 (SWI/SNF catalytic subunit SNF2): involved in, IMP PMID:31846549

GO term: aggrephagy
The selective degradation of protein aggregates by macroautophagy.
Identifier: GO:0035973
Parent terms: is a macroautophagy
